microRNA set: MMGT1
Species: Homo sapiens
Database: miEAA, NPInter mature

microRNAs (123):
hsa-miR-1207-3p, hsa-miR-122-3p, hsa-miR-1236-3p, hsa-miR-1243, hsa-miR-1252-5p, hsa-miR-1253, hsa-miR-1258, hsa-miR-1272, hsa-miR-1283, hsa-miR-1286, hsa-miR-1305, hsa-miR-130a-3p, hsa-miR-130b-3p, hsa-miR-132-3p, hsa-miR-1321, hsa-miR-133a-3p, hsa-miR-133b, hsa-miR-142-3p, hsa-miR-144-3p, hsa-miR-148a-3p, hsa-miR-148b-3p, hsa-miR-152-3p, hsa-miR-15a-3p, hsa-miR-15b-3p, hsa-miR-16-1-3p,
hsa-miR-186-3p, hsa-miR-195-3p, hsa-miR-198, hsa-miR-19a-3p, hsa-miR-19b-1-5p, hsa-miR-202-3p, hsa-miR-204-5p, hsa-miR-20a-3p, hsa-miR-21-3p, hsa-miR-211-5p, hsa-miR-212-3p, hsa-miR-217-5p, hsa-miR-224-3p, hsa-miR-2276-3p, hsa-miR-28-3p, hsa-miR-29a-3p, hsa-miR-300, hsa-miR-301a-3p, hsa-miR-301b-3p, hsa-miR-30c-1-3p, hsa-miR-31-3p, hsa-miR-3120-3p, hsa-miR-3126-3p, hsa-miR-3128, hsa-miR-3134,
hsa-miR-3139, hsa-miR-3150a-3p, hsa-miR-3162-5p, hsa-miR-32-3p, hsa-miR-328-3p, hsa-miR-331-3p, hsa-miR-3666, hsa-miR-374b-3p, hsa-miR-377-3p, hsa-miR-381-3p, hsa-miR-423-3p, hsa-miR-4261, hsa-miR-4270, hsa-miR-4274, hsa-miR-4287, hsa-miR-4293, hsa-miR-4295, hsa-miR-4298, hsa-miR-4300, hsa-miR-4311, hsa-miR-449b-3p, hsa-miR-450b-3p, hsa-miR-452-3p, hsa-miR-454-3p, hsa-miR-486-3p,
hsa-miR-487b-3p, hsa-miR-494-3p, hsa-miR-497-3p, hsa-miR-498-5p, hsa-miR-509-3p, hsa-miR-513a-3p, hsa-miR-513c-5p, hsa-miR-514b-3p, hsa-miR-515-3p, hsa-miR-518d-3p, hsa-miR-518e-3p, hsa-miR-518f-3p, hsa-miR-519a-3p, hsa-miR-519b-3p, hsa-miR-519c-3p, hsa-miR-520c-3p, hsa-miR-522-3p, hsa-miR-523-3p, hsa-miR-524-3p, hsa-miR-526a-5p, hsa-miR-541-3p, hsa-miR-544b, hsa-miR-548a-3p, hsa-miR-548d-3p, hsa-miR-548e-3p,
hsa-miR-548f-3p, hsa-miR-548g-3p, hsa-miR-548x-3p, hsa-miR-570-3p, hsa-miR-579-3p, hsa-miR-603, hsa-miR-605-5p, hsa-miR-606, hsa-miR-607, hsa-miR-616-3p, hsa-miR-621, hsa-miR-630, hsa-miR-633, hsa-miR-641, hsa-miR-649, hsa-miR-650, hsa-miR-659-3p, hsa-miR-708-3p, hsa-miR-765, hsa-miR-920, hsa-miR-922, hsa-miR-939-5p, hsa-miR-98-5p
